Chronic kidney disease
Homo sapiens, Human Phenotype Ontology gene annotations

Functional anomaly of the kidney persisting for at least three months.

Identifier: HP:0012622
Synonyms: CKD
Parent terms: is a Renal insufficiency
Child terms with annotated genes: Stage 5 chronic kidney disease (145); Stage 1 chronic kidney disease (3); Stage 2 chronic kidney disease (4); Stage 3 chronic kidney disease (6); Stage 4 chronic kidney disease (3)

Genes with this phenotype in their diseases (140):
- ACP5 (acid phosphatase 5, tartrate resistant): Spondyloenchondrodysplasia (ORPHA:1855, frequent)
- ACTN4 (actinin alpha 4): Hereditary steroid-resistant nephrotic syndrome (ORPHA:656, frequent)
- ALDOB (aldolase, fructose-bisphosphate B): Hereditary fructose intolerance (ORPHA:469, occasional)
- ALG5 (ALG5 dolichyl-phosphate beta-glucosyltransferase): Autosomal dominant polycystic kidney disease (ORPHA:730, frequent)
- ALG9 (ALG9 alpha-1,2-mannosyltransferase): Autosomal dominant polycystic kidney disease (ORPHA:730, frequent)
- ALMS1 (ALMS1 centrosome and basal body associated protein): Alström syndrome (ORPHA:64, frequent)
- ANKFY1 (ankyrin repeat and FYVE domain containing 1): Hereditary steroid-resistant nephrotic syndrome (ORPHA:656, frequent)
- ANLN (anillin, actin binding protein): Hereditary steroid-resistant nephrotic syndrome (ORPHA:656, frequent)
- APOA4 (apolipoprotein A4): autosomal dominant tubulointerstitial kidney disease 6 (OMIM:621106, 7/7)
- APOL1 (apolipoprotein L1): Hereditary steroid-resistant nephrotic syndrome (ORPHA:656, frequent)
- APRT (adenine phosphoribosyltransferase): Adenine phosphoribosyltransferase deficiency (ORPHA:976, frequent)
- ARHGAP24 (Rho GTPase activating protein 24): Hereditary steroid-resistant nephrotic syndrome (ORPHA:656, frequent)
- ARHGDIA (Rho GDP dissociation inhibitor alpha): nephrotic syndrome, type 8 (OMIM:615244); Hereditary steroid-resistant nephrotic syndrome (ORPHA:656, frequent)
- ARL6 (ARF like GTPase 6): Bardet-Biedl syndrome (ORPHA:110, frequent)
- AVIL (advillin): Hereditary steroid-resistant nephrotic syndrome (ORPHA:656, frequent)
- B2M (beta-2-microglobulin): Variant ABeta2M amyloidosis (ORPHA:314652, frequent)
- BBIP1 (BBSome interacting protein 1): Bardet-Biedl syndrome (ORPHA:110, frequent)
- BBS1 (Bardet-Biedl syndrome 1): Bardet-Biedl syndrome (ORPHA:110, frequent)
- BBS10 (Bardet-Biedl syndrome 10): Bardet-Biedl syndrome (ORPHA:110, frequent)
- BBS12 (Bardet-Biedl syndrome 12): Bardet-Biedl syndrome (ORPHA:110, frequent)
- BBS2 (Bardet-Biedl syndrome 2): Bardet-Biedl syndrome (ORPHA:110, frequent); Bardet-Biedl syndrome 2 (OMIM:615981, 2/2)
- BBS4 (Bardet-Biedl syndrome 4): Bardet-Biedl syndrome (ORPHA:110, frequent)
- BBS5 (Bardet-Biedl syndrome 5): Bardet-Biedl syndrome (ORPHA:110, frequent)
- BBS7 (Bardet-Biedl syndrome 7): Bardet-Biedl syndrome (ORPHA:110, frequent)
- BBS9 (Bardet-Biedl syndrome 9): Bardet-Biedl syndrome (ORPHA:110, frequent)
- BICC1 (BicC family RNA binding protein 1): Autosomal dominant polycystic kidney disease (ORPHA:730, frequent)
- BNC2 (basonuclin zinc finger protein 2): Posterior urethral valve (ORPHA:93110, very frequent)
- BSND (barttin CLCNK type accessory subunit beta): Bartter syndrome type 4 (ORPHA:89938, frequent)
- CD2AP (CD2 associated protein): Hereditary steroid-resistant nephrotic syndrome (ORPHA:656, frequent)
- CEP164 (centrosomal protein 164): Senior-Loken syndrome (ORPHA:3156, very frequent)
- CEP19 (centrosomal protein 19): Bardet-Biedl syndrome (ORPHA:110, frequent)
- CEP290 (centrosomal protein 290): Bardet-Biedl syndrome (ORPHA:110, frequent); Senior-Loken syndrome (ORPHA:3156, very frequent)
- CFAP418 (cilia and flagella associated protein 418): Bardet-Biedl syndrome (ORPHA:110, frequent)
- CFH (complement factor H): complement factor H deficiency (OMIM:609814)
- CLCN5 (Cl-/H+ antiporter 5): X-linked recessive hypophosphatemic rickets (OMIM:300554); Dent disease type 1 (OMIM:300009); X-linked nephrolithiasis type I (OMIM:310468)
- CLCNKA (chloride voltage-gated channel Ka): Bartter syndrome type 4 (ORPHA:89938, frequent)
- CLCNKB (chloride voltage-gated channel Kb): Bartter syndrome type 4 (ORPHA:89938, frequent)
- CLDN16 (claudin 16): renal hypomagnesemia 3 (OMIM:248250)
- CLDN19 (claudin 19): renal hypomagnesemia 5 with ocular involvement (OMIM:248190)
- COL4A1 (collagen type IV alpha 1 chain): HANAC syndrome (ORPHA:73229, occasional)
- COL4A3 (collagen type IV alpha 3 chain): Autosomal dominant Alport syndrome (ORPHA:88918, frequent); Hereditary steroid-resistant nephrotic syndrome (ORPHA:656, frequent)
- COL4A4 (collagen type IV alpha 4 chain): Autosomal dominant Alport syndrome (ORPHA:88918, frequent)
- COL4A5 (collagen type IV alpha 5 chain): X-linked Alport syndrome-diffuse leiomyomatosis (ORPHA:1018, frequent)
- COL4A6 (collagen type IV alpha 6 chain): X-linked Alport syndrome-diffuse leiomyomatosis (ORPHA:1018, frequent)
- COL7A1 (collagen type VII alpha 1 chain): Autosomal recessive generalized dystrophic epidermolysis bullosa, severe form (ORPHA:79408, occasional)
- COQ8B (coenzyme Q8B): Hereditary steroid-resistant nephrotic syndrome (ORPHA:656, frequent)
- CORIN (corin, serine peptidase): Preeclampsia (ORPHA:275555, very rare)
- CRB2 (crumbs cell polarity complex component 2): Hereditary steroid-resistant nephrotic syndrome (ORPHA:656, frequent)
- CTNS (cystinosin, lysosomal cystine transporter): Juvenile nephropathic cystinosis (ORPHA:411634, occasional)
- DAAM2 (dishevelled associated activator of morphogenesis 2): Hereditary steroid-resistant nephrotic syndrome (ORPHA:656, frequent)
- DCDC2 (doublecortin domain containing 2): Senior-Boichis syndrome (ORPHA:84081, frequent)
- DNAJB11 (DnaJ heat shock protein family (Hsp40) member B11): Autosomal dominant polycystic kidney disease (ORPHA:730, frequent)
- EHHADH (enoyl-CoA hydratase and 3-hydroxyacyl CoA dehydrogenase): Primary Fanconi renotubular syndrome (ORPHA:3337, frequent)
- EIF2AK3 (eukaryotic translation initiation factor 2 alpha kinase 3): Wolcott-Rallison syndrome (ORPHA:1667, occasional)
- EMP2 (epithelial membrane protein 2): Hereditary steroid-resistant nephrotic syndrome (ORPHA:656, frequent)
- FLT1 (fms related receptor tyrosine kinase 1): Preeclampsia (ORPHA:275555, very rare)
- GANAB (glucosidase II alpha subunit): Autosomal dominant polycystic kidney disease (ORPHA:730, frequent)
- GAPVD1 (GTPase activating protein and VPS9 domains 1): Hereditary steroid-resistant nephrotic syndrome (ORPHA:656, frequent)
- GATA3 (GATA binding protein 3): hypoparathyroidism-deafness-renal disease syndrome (OMIM:146255)
- GATM (glycine amidinotransferase): Primary Fanconi renotubular syndrome (ORPHA:3337, frequent)
- GCDH (glutaryl-CoA dehydrogenase): Glutaryl-CoA dehydrogenase deficiency (ORPHA:25, very rare)
- HBB (hemoglobin subunit beta): Sickle cell anemia (ORPHA:232, frequent)
- HNRNPK (heterogeneous nuclear ribonucleoprotein K): Au-Kline syndrome (OMIM:616580, 1/2)
- IFNG (interferon gamma): Tuberous sclerosis complex (ORPHA:805, frequent)
- IFT122 (intraflagellar transport 122): cranioectodermal dysplasia 1 (OMIM:218330)
- IFT140 (intraflagellar transport 140): Autosomal dominant polycystic kidney disease (ORPHA:730, frequent)
- IFT172 (intraflagellar transport 172): Bardet-Biedl syndrome (ORPHA:110, frequent); short-rib thoracic dysplasia 10 with or without polydactyly (OMIM:615630)
- IFT27 (intraflagellar transport 27): Bardet-Biedl syndrome (ORPHA:110, frequent)
- IFT54 (intraflagellar transport 54): Senior-Loken syndrome (ORPHA:3156, very frequent)
- IFT74 (intraflagellar transport 74): Bardet-Biedl syndrome (ORPHA:110, frequent)
- INF2 (inverted formin 2): Hereditary steroid-resistant nephrotic syndrome (ORPHA:656, frequent)
- INVS (inversin): Senior-Loken syndrome (ORPHA:3156, very frequent)
- IQCB1 (IQ motif containing B1): Senior-Loken syndrome (ORPHA:3156, very frequent)
- KANK2 (KN motif and ankyrin repeat domains 2): Hereditary steroid-resistant nephrotic syndrome (ORPHA:656, frequent)
- KYNU (kynureninase): vertebral, cardiac, renal, and limb defects syndrome 2 (OMIM:617661, 1/2)
- LAMA5 (laminin subunit alpha 5): Hereditary steroid-resistant nephrotic syndrome (ORPHA:656, frequent)
- LDHA (lactate dehydrogenase A): Glycogen storage disease due to lactate dehydrogenase M-subunit deficiency (ORPHA:284426, occasional)
- LZTFL1 (leucine zipper transcription factor like 1): Bardet-Biedl syndrome (ORPHA:110, frequent)
- MAGI2 (membrane associated guanylate kinase, WW and PDZ domain containing 2): Hereditary steroid-resistant nephrotic syndrome (ORPHA:656, frequent)
- MKKS (MKKS centrosomal shuttling protein): Bardet-Biedl syndrome (ORPHA:110, frequent)
- MKS1 (MKS transition zone complex subunit 1): Bardet-Biedl syndrome (ORPHA:110, frequent)
- MMP1 (matrix metallopeptidase 1): Autosomal recessive generalized dystrophic epidermolysis bullosa, severe form (ORPHA:79408, occasional)
- MT-ATP8 (mitochondrially encoded ATP synthase 8): Kearns-Sayre syndrome (ORPHA:480, occasional)
- MT-TL1 (mitochondrially encoded tRNA leucine 1 (UUA/G)): Hypertrophic cardiomyopathy with kidney anomalies due to mitochondrial DNA mutation (ORPHA:324525, frequent); Kearns-Sayre syndrome (ORPHA:480, occasional)
- MYO1E (myosin IE): Hereditary steroid-resistant nephrotic syndrome (ORPHA:656, frequent)
- NDUFAF6 (NADH:ubiquinone oxidoreductase complex assembly factor 6): Primary Fanconi renotubular syndrome (ORPHA:3337, frequent)
- NEK8 (NIMA related kinase 8): Autosomal dominant polycystic kidney disease (ORPHA:730, frequent)
- NPHP1 (nephrocystin 1): Bardet-Biedl syndrome (ORPHA:110, frequent); Senior-Loken syndrome (ORPHA:3156, very frequent)
- NPHP3 (nephrocystin 3): Senior-Loken syndrome (ORPHA:3156, very frequent)
- NPHP4 (nephrocystin 4): Senior-Loken syndrome (ORPHA:3156, very frequent)
- NPHS1 (NPHS1 adhesion molecule, nephrin): Hereditary steroid-resistant nephrotic syndrome (ORPHA:656, frequent)
- NPHS2 (NPHS2 stomatin family member, podocin): Hereditary steroid-resistant nephrotic syndrome (ORPHA:656, frequent)
- NTRK1 (neurotrophic receptor tyrosine kinase 1): Hereditary sensory and autonomic neuropathy type 4 (ORPHA:642, very rare)
- NUP107 (nucleoporin 107): Hereditary steroid-resistant nephrotic syndrome (ORPHA:656, frequent)
- NUP133 (nucleoporin 133): Hereditary steroid-resistant nephrotic syndrome (ORPHA:656, frequent)
- NUP160 (nucleoporin 160): Hereditary steroid-resistant nephrotic syndrome (ORPHA:656, frequent)
- NUP205 (nucleoporin 205): Hereditary steroid-resistant nephrotic syndrome (ORPHA:656, frequent)
- NUP37 (nucleoporin 37): Hereditary steroid-resistant nephrotic syndrome (ORPHA:656, frequent)
- NUP85 (nucleoporin 85): Hereditary steroid-resistant nephrotic syndrome (ORPHA:656, frequent)
- NUP93 (nucleoporin 93): Hereditary steroid-resistant nephrotic syndrome (ORPHA:656, frequent)
- OAS2 (2'-5'-oligoadenylate synthetase 2): autoimmune interstitial lung, joint, and kidney disease (OMIM:621409, 1/1)
- OCRL (OCRL inositol polyphosphate-5-phosphatase): Dent disease type 2 (OMIM:300555)
- PAX2 (paired box 2): Renal hypoplasia, bilateral (ORPHA:97362, frequent); Hereditary steroid-resistant nephrotic syndrome (ORPHA:656, frequent); renal coloboma syndrome (OMIM:120330, 4/4)
- PBX1 (PBX homeobox 1): Renal hypoplasia, bilateral (ORPHA:97362, frequent)
- PIGA (phosphatidylinositol glycan anchor biosynthesis class A): Paroxysmal nocturnal hemoglobinuria (ORPHA:447, frequent)
- PKD1 (polycystin 1, transient receptor potential channel interacting): Autosomal dominant polycystic kidney disease (ORPHA:730, frequent)
- PKD2 (polycystin 2, transient receptor potential cation channel): Autosomal dominant polycystic kidney disease (ORPHA:730, frequent)
- PLCE1 (phospholipase C epsilon 1): Hereditary steroid-resistant nephrotic syndrome (ORPHA:656, frequent)
- PPOX (protoporphyrinogen oxidase): Variegate porphyria (ORPHA:79473, very rare)
- PSKH1 (protein serine kinase H1): cholestasis, progressive familial intrahepatic, 13 (OMIM:620962, 2/3)
- PTPRO (protein tyrosine phosphatase receptor type O): Hereditary steroid-resistant nephrotic syndrome (ORPHA:656, frequent)
- PUS3 (pseudouridine synthase 3): Severe growth deficiency-strabismus-extensive dermal melanocytosis-intellectual disability syndrome (ORPHA:488627, frequent)
- PYGM (glycogen phosphorylase, muscle associated): Glycogen storage disease due to muscle glycogen phosphorylase deficiency (ORPHA:368, very rare)
- REN (renin): familial juvenile hyperuricemic nephropathy type 2 (OMIM:613092)
- RRM2B (ribonucleotide reductase regulatory TP53 inducible subunit M2B): Kearns-Sayre syndrome (ORPHA:480, occasional)
- SAA1 (serum amyloid A1): AA amyloidosis (ORPHA:85445, frequent)
- SARS2 (seryl-tRNA synthetase 2, mitochondrial): hyperuricemia-pulmonary hypertension-renal failure-alkalosis syndrome (OMIM:613845)
- SCAPER (S-phase cyclin A associated protein in the ER): Bardet-Biedl syndrome (ORPHA:110, frequent)
- SCLT1 (sodium channel and clathrin linker 1): Bardet-Biedl syndrome (ORPHA:110, frequent)
- SDCCAG8 (SHH signaling and ciliogenesis regulator SDCCAG8): Bardet-Biedl syndrome (ORPHA:110, frequent); Senior-Loken syndrome (ORPHA:3156, very frequent)
- SEC61A1 (SEC61 translocon subunit alpha 1): hyperuricemic nephropathy, familial juvenile type 4 (OMIM:617056, 5/5)
- SH2B1 (SH2B adaptor protein 1): Distal 16p11.2 microdeletion syndrome (ORPHA:261222, frequent)
- SLC22A12 (solute carrier family 22 member 12): Hereditary renal hypouricemia (ORPHA:94088, occasional)
- SLC2A9 (solute carrier family 2 member 9): Hereditary renal hypouricemia (ORPHA:94088, occasional)
- SLC34A1 (solute carrier family 34 member 1): Primary Fanconi renotubular syndrome (ORPHA:3337, frequent)
- SLC7A7 (solute carrier family 7 member 7): Lysinuric protein intolerance (ORPHA:470, frequent)
- SOX18 (SRY-box transcription factor 18): hypotrichosis-lymphedema-telangiectasia-renal defect syndrome (OMIM:137940)
- STOX1 (storkhead box 1): Preeclampsia (ORPHA:275555, very rare)
- TBC1D8B (TBC1 domain family member 8B): Hereditary steroid-resistant nephrotic syndrome (ORPHA:656, frequent)
- TMEM67 (transmembrane protein 67): RHYNS Syndrome (OMIM:602152); Senior-Boichis syndrome (ORPHA:84081, frequent)
- TRIM32 (tripartite motif containing 32): Bardet-Biedl syndrome (ORPHA:110, frequent)
- TRPC6 (transient receptor potential cation channel subfamily C member 6): focal segmental glomerulosclerosis 2 (OMIM:603965); Hereditary steroid-resistant nephrotic syndrome (ORPHA:656, frequent)
- TSC1 (TSC complex subunit 1): Tuberous sclerosis complex (ORPHA:805, frequent)
- TSC2 (TSC complex subunit 2): Tuberous sclerosis complex (ORPHA:805, frequent)
- TTC8 (tetratricopeptide repeat domain 8): Bardet-Biedl syndrome (ORPHA:110, frequent)
- UMOD (uromodulin): familial juvenile hyperuricemic nephropathy type 1 (OMIM:162000, 33/33)
- WDPCP (WD repeat containing planar cell polarity effector): Bardet-Biedl syndrome (ORPHA:110, frequent)
- WDR19 (WD repeat domain 19): Senior-Loken syndrome (ORPHA:3156, very frequent)
- WT1 (WT1 transcription factor): Hereditary steroid-resistant nephrotic syndrome (ORPHA:656, frequent)
- ZNF699 (zinc finger protein 699): DEGCAGS syndrome (OMIM:619488, 2/13)

Genes in whose patients this phenotype was looked for and not seen (1):
- DAP3 (death associated protein 3): Perrault syndrome 7 (OMIM:621101, 0/3)

Further genes annotated to more specific terms (66):
ADIPOQ, AGXT, AHI1, ANKS6, ANTXR1, APOA1, C3, CC2D2A, CD151, CD81, CEP83, CFHR5, CHRNA3, CILK1, COQ6, CPT2, DGKE, DSTYK, DZIP1L, EXOC3L2, FAN1, FN1, GLIS2, GSN, HNF1B,
IFT43, IFT56, JAG1, LAGE3, LAMB2, LMX1B, LYZ, MAFB, MAPKBP1, MEFV, MMUT, MUC1, MYOCD, NOD2, NOS1AP, OSGEP, PKDCC, PKHD1, PLD4, POLRMT, PRKCD, PRPS1, RAD51C, RNU7-1, ROBO1,
RPGRIP1L, SGPL1, SLC30A9, SLC37A4, SLC41A1, SLC4A2, SMARCAL1, SPRY2, SRCAP, TMEM126B, TP53RK, TPRKB, TTC21B, XPNPEP3, YRDC, ZMPSTE24
